# abolished protein localization to kinetochore during mitotic prometaphase

Organism: Schizosaccharomyces pombe
Source: PomBase single-locus phenotype annotations

A cell phenotype observed in the vegetative growth phase of the life cycle in which the localization of a protein to the kinetochore of a chromosome does not occur during prometaphase of mitosis.

Genes whose perturbation gives this phenotype (4):
- mph1 (dual-specificity protein kinase Mph1): mph1delta (deletion, microscopy) PMID:22660415
- bub1 (protein kinase Bub1): bub1delta (deletion, microscopy) PMID:22660415
- bub3 (mitotic spindle checkpoint WD repeat protein Bub3): bub3delta (deletion, microscopy) PMID:22660415
- spc7 (outer kinetochore KNL network protein, KNL-1 family member, blinkin, Spc7): spc7-12TA (amino_acid_mutation, Not assayed or wild type, microscopy) PMID:22660415

Identifier: FYPO:0008166
Parent terms: is a decreased protein localization to kinetochore during mitotic prometaphase
